Module: M15.31 Protein modification
Species: Homo sapiens
Database: BloodGen3 blood transcription modules
Module aggregate: A2
Method: co-expression across 16 blood transcriptome conditions

Genes (35):
EXOSC1, PCNA, S1PR1, PCMTD2, MRPL55, ID3, ACP1, REV1, RMDN3, SYPL1, CLEC2D, PHB2, RRM1, PPP3CC, XRCC6, GOT2, USP5, CSE1L, HNRNPH1, SESN1, CYB5A, IFT25, NUCB2, MRPL21, ADK,
KYAT3, ATG14, ERCC1, ZSCAN18, HVCN1, CCT7, EIF1AX, CBLB, LOC346950, TIMM23
